immunodeficiency-centromeric instability-facial anomalies syndrome 4
Homo sapiens, Rat Genome Database disease ontology annotations

An immunodeficiency-centromeric instability-facial anomalies syndrome characterized by autosomal recessive inheritance, recurrent infections in childhood and variable dysmorphic facial features that has material basis in homozygous or compound heterozygous mutation in the HELLS gene on chromosome 10q23.

Identifier: DOID:0090011
Synonyms: HELLS-RELATED CONDITION; ICF4; ICF syndrome 4
Parent terms: is a immunodeficiency-centromeric instability-facial anomalies syndrome
Evidence codes: IAGP association of genotype and phenotype

Genes annotated directly (1):
- HELLS (helicase, lymphoid specific): IAGP from ClinVar; IAGP from OMIM; IAGP from ClinVar PMID:25741868; 1 more
